Organism: Homo sapiens
Source: Harmonizome dataset COSMIC Cell Line Gene CNV Profiles
Set type: cell line
Association: gene-cell line associations by copy number variation of gene across cell lines
Measurement: copy number variation by microarray

Low copy number (153):
C1orf220 LAMC1 STX6 NMNAT2 MIR3121 NPL RNASEL ZNF648 ANGPTL1 XPR1 SMG7 TEX35 MIR4424 ACBD6 MR1 TDRD5 SHCBP1L TEDDM1 TOR1AIP1 TOR1AIP2 KIAA1614 ARPC5 APOBEC4 TOR3A RALGPS2
LOC284648 IER5 NCF2 LAMC2 LINC00272 SMG7-AS1 DHX9 LHX4 RGSL1 CEP350 NPHS2 ABL2 FAM20B FAM163A SOAT1 LINC01699 QSOX1 FLJ23867 RGS16 RGS8 GLUL AXDND1 CACNA1E GPR174 FASLG
LOC653160 TMEM35B SUCO TNFSF18 PIGC LOC730159 C1orf105 SLC9C2 LOC440704 TNFSF4 ASTN1 ANKRD45 LOC100506023 AKAP11 DARS2 CENPL KLHL20 PRDX6 SNORD77 KIAA0040 MIR488 SEC16B TNN LOC730102 COP1
PAPPA2 TNR SCARNA3 SNORD81 KCNT2 SNORD78 RGS21 PLA2G4A RGS18 B3GALT2 PDC OCLM GLRX2 RGS13 SWT1 GAS5-AS1 MIR548F1 CACYBP RNF2 HMCN1 SNORD76 GAS5 SNORD44 MIR1278 IVNS1ABP
GPR52 TRMT1L RGS2 PTGS2 SNORD79 RO60 MRPS14 SERPINC1 ODR4 PRG4 NIBAN1 TPR RGS1 ZBTB37 SNORD80 SNORD47 RNU6-72P RC3H1 RASAL2-AS1 EDEM3 COLGALT2 RGL1 TSEN15 C1orf21 SNORD75
CDC73 UCHL5 RASAL2 LATS2 STARD8 RABGAP1L PABPC5 SSX6P ZNF630 SPACA5 SNORD74 RBFOX1 C9orf72 IFNK EQTN MOB3B REXO6P LRRC19 TEK CAAP1 PLAA IFT74 LINGO2 LOC100506422 TUSC1
DMD IZUMO3 ELAVL2

Set: NCI-H2052
disease: mesothelioma (pleura primary) (Cell Line Ontology, CLO_0008042)
